Transcription factor: NFIX (nuclear factor I X)
Species: Homo sapiens
Database: ChEA3 tissue library, fibroblast
Content: genes co-expressed with the factor in samples of this tissue

Co-expressed genes (300):
SLIT3, TIMP2, SKI, CYB5R3, PLBD2, TNRC18, PACS1, MLLT1, ABCA2, SORBS3, RIN3, WIZ, LRP10, PIP5K1C, NFIC, WDTC1, CTDNEP1, SELENON, MMP2, RXRA, MAN2B2, NDST1, METRNL, TRIM8, PCDHGC3,
SSC5D, HSPB6, SRC, CIC, BCL9L, ADGRA2, ZNF358, TNFSF12, LRP1, IQSEC1, CIZ1, LAMP1, MTSS2, CLIP3, RAPGEF1, WASF2, GRINA, SNX33, GLIS2, RAB11FIP3, SIRPA, NUCB1, ARHGAP35, CSF1, PLEKHM2,
EHD2, ZBTB4, FBLN2, RPS6KA2, KANK2, BACE1, ZBTB47, COL6A1, ZNF865, CUEDC1, CTDSP1, ABL1, LTBP3, ATN1, HSPG2, MYO1C, TFE3, ZBTB7A, TNS2, PPDPF, RIPOR1, MYO1D, HOXC8, ARHGAP23, PLXND1,
MGAT4B, VASN, VEGFB, WIPF1, RAB11FIP5, EVC, BTBD2, CNOT12, MAP4, STAT6, TMEM119, LOXL1, LAMB2, UBXN6, CDC42BPB, NUMBL, PRKACA, PDGFRB, NCOR2, ATP8B2, INF2, SNX9, ISLR, RECK, IRX1,
CTSZ, CD81, TNS1, RARA, PLXNB2, COL6A2, PLCD3, PAM, PEA15, CD248, TWIST2, CERCAM, CYTH3, AP2A1, ZHX3, DIRAS1, TBC1D9B, RAB3IL1, ZMIZ2, CTIF, DLGAP4, MXRA5, ZCCHC24, MRC2, ADAMTSL4,
NATD1, AP2A2, MINK1, JDP2, KIRREL1, FYN, TAFA5, TESK1, HDAC7, NRBP2, CTDSP2, SLC2A4RG, ABR, NLGN2, MXRA7, MEF2D, NFASC, CCDC92, CD68, HOXC6, VSTM4, EMILIN2, CLIP2, MARK4, MXRA8,
C6orf89, LRRC32, CYBRD1, OSBPL5, BAHCC1, EHBP1L1, PPP1R9B, ZFAND3, TLN1, CD99L2, ZDHHC8, PCDHGB7, GNA11, PTPN21, SAMD4B, ADRA2A, RNPEPL1, ST6GALNAC6, AC138969.4, PCDHGA12, ZMIZ1, TGFBR3, CLSTN1, CRAT, ESYT2,
GNAI2, EPHX1, SMPD1, MAST2, PLPP3, TTC7A, THBS2, ANXA11, LTBP2, MAPKAPK2, MAPK3, COL16A1, TBC1D2B, ADAMTSL1, DLST, LYNX1, PLXNA1, H6PD, HSPB7, STIM1, ERGIC1, FBXL7, IRS2, FAM20C, CCDC80,
MPRIP, MAP3K3, SYDE1, CTSB, DNAJB2, TNFRSF1A, MGRN1, ADCY7, AEBP1, BMPER, FBRS, ARHGAP21, SETD7, CEP170B, ACE, TRAK1, TLE5, TRAM2, USF2, RP11-1212A22.1, APLP2, MGAT1, ITGB5, AHNAK2, IL1R1,
EN1, EML3, SCAF1, PPP1R18, HTRA1, EPN1, DVL3, RTL5, ELF4, NFE2L1, TGFB1, RP11-958N24.1, DAAM2, PABPC4, IRX5, MARVELD1, DAB2, CDC42EP1, CNTNAP1, RP11-805F19.4, GAS1, DNM1, ZER1, FBLN5, PARVA,
PODN, NRN1, CAMTA2, SAP30L, DAB2IP, FKBP9, STS, PTPRA, ZNF777, PRRX1, LRRN4CL, SLC38A10, FHIP2B, ANGPTL2, TRAF7, FN1, PNMA8B, XG, EPB41L1, ERF, TBKBP1, LZTS2, SLC9A1, GREM2, B3GNT9,
MAP3K6, CARM1, FAM120A, MAP7D1, PTPRM, ABHD17A, ADAM33, TMEM250, ADD1, GPR153, VIM, CBX7, MYOF, MN1, GAA, SH3PXD2B, MEGF8, ARHGEF40, PML, COL1A2, EHBP1, MAMLD1, GDPD5, ANTXR1, VDR
